GO term: alkaloid catabolic process
Species: Rattus norvegicus
Database: Gene Ontology annotations
Description: The chemical reactions and pathways resulting in the breakdown of alkaloids, nitrogen containing natural products not otherwise classified as peptides, nonprotein amino acids, amines, cyanogenic glycosides, glucosinolates, cofactors, phytohormones or primary metabolites (such as purine or pyrimidine bases).
Identifier: GO:0009822
Synonyms: alkaloid breakdown; alkaloid catabolism; alkaloid degradation
Parent terms: is a catabolic process; is a alkaloid metabolic process
Child terms with annotated genes: cocaine catabolic process (1); isoquinoline alkaloid catabolic process (1)
Aspect: biological process
Evidence codes: ISO sequence orthology

Genes annotated directly (3):
- Cyp3a2 (cytochrome P450, family 3, subfamily a, polypeptide 2): involved in, ISO
- Cyp2d4 (cytochrome P450, family 2, subfamily d, polypeptide 4): involved in, ISO
- Cyp3a9 (cytochrome P450, family 3, subfamily a, polypeptide 9): involved in, ISO

Further genes annotated to more specific terms (1):
Ces2h
